NVP-BEZ235
Homo sapiens, DSigDB

Evidence: PubChem bioassay activity

Targets (2):
- NFE2L2 (NFE2 like bZIP transcription factor 2): Potency 0.92 uM
- TDP1 (tyrosyl-DNA phosphodiesterase 1): Potency 0.0501 uM; Potency 0.2512 uM
